# insulinoma

Organism: Xenopus tropicalis
Source: Alliance of Genome Resources disease annotations
Evidence codes: IEA electronic annotation

A pancreatic cystadenoma that is characterized by the overproduction of insulin.

Associated genes (9):
- tgfb1 (transforming growth factor beta 1): marker via orthology, IEA based on TGFB1 (Hsa)
- cxcl12 (C-X-C motif chemokine ligand 12): marker via orthology, IEA based on CXCL12 (Hsa)
- adm (adrenomedullin): marker via orthology, IEA based on ADM (Hsa)
- cux1 (cut like homeobox 1): marker via orthology, IEA based on CUX1 (Hsa)
- ncam1 (neural cell adhesion molecule 1): marker via orthology, IEA based on NCAM1 (Hsa)
- btc (betacellulin): marker via orthology, IEA based on BTC (Hsa)
- ins (insulin): implicated via orthology, IEA based on INS (Hsa)
- slc2a2 (solute carrier family 2 member 2): marker via orthology, IEA based on SLC2A2 (Hsa)
- tgfa (transforming growth factor alpha): marker via orthology, IEA based on TGFA (Hsa)

Identifier: DOID:3892
Synonyms: beta-cell adenoma; beta-cell adenomas; beta-cell tumor; insulinomas; insulinoma tumor suppressor gene locus; insulin-producing tumor of islet cells
Parent terms: is a pancreatic cystadenoma; is a Islet Cell Adenoma
